# Erythropoietic protoporphyria

Organism: Homo sapiens
Source: Enrichr library Rare Diseases AutoRIF ARCHS4 Predictions
Set type: genes associated with a disease
Resource: https://amp.pharm.mssm.edu/geneshot/

Genes (200):
A1CF, AADAC, ABCB11, ABCB4, ABCC6, ABCG5, ABCG8, ACAA1, ACOT12, ACOX2, ACSM2A, ACSM2B, ACSM5, ACY1, ADH1A, ADH1C, ADH4, ADH6, ADI1, AFM, AGT, AGXT, AGXT2, AKR1C4, ALB,
ALDH4A1, ALDOB, AMBP, ANG, ANGPTL3, AOX1, APCS, APOA5, APOC1, APOC2, APOC3, APOC4-APOC2, APOF, APOH, ARG1, ASGR1, ASGR2, ASL, BAAT, BHMT, BHMT2, C2, C3, C3P1, C4A,
C4BPA, C5, C6, C8A, C8B, C9, CERS2, CES2, CFB, CFHR2, CFHR3, CFHR4, CFHR5, CFI, CIDEB, CPB2, CREB3L3, CYP2A6, CYP2C18, CYP2C8, CYP2C9, CYP2D6, CYP2E1, CYP4A11, CYP4A22,
CYP4F12, CYP4F2, CYP8B1, DPYS, EHHADH, ENTPD5, EPHX1, F11, F12, F13B, F2, F5, F7, F9, FABP1, FGA, FGB, FGG, FGL1, FMO3, FMO5, FTCD, G6PC1, GBA3, GBP7,
GJB1, GLYAT, GLYATL1, GLYCTK, GYS2, HABP2, HAO1, HAO2, HGD, HGFAC, HNF4A, HP, HPD, HPN, HPR, HPX, HRG, HSD17B6, HYAL1, INHBC, ITIH1, ITIH2, ITIH3, ITIH4, KHK,
KNG1, MAT1A, MBL2, MLXIPL, MST1, MST1P2, MTND4P20, MTTP, NAT2, NR1H4, NR1I2, ORM1, ORM2, OTC, PAH, PCK1, PCK2, PCYT2, PGLYRP2, PKLR, PLA2G12B, PLG, PLGLB2, PON1, POR,
PRAP1, PROC, PRODH2, RBP4, RBP5, RP11-400G3.5, RP4-608O15.3, RP5-966M1.6, SAA4, SEC16B, SELENOP, SEPHS2, SERPINA1, SERPINA11, SERPINA4, SERPINA7, SERPINC1, SERPIND1, SERPINF2, SHMT1, SLC10A1, SLC22A1, SLC22A7, SLC25A47, SLC27A2,
SLC28A1, SLC2A2, SLC38A3, SLC39A14, SLC39A5, SLCO1B1, TAT, TDO2, TF, TFR2, TM4SF5, TMBIM1, TMEM176A, TMPRSS6, TMT1A, TST, UGT1A3, UGT1A4, UGT1A9, UGT2B10, UGT2B15, UGT2B4, UGT2B7, UROC1, VTN
